Organism: Rattus norvegicus
Source: miEAA, miRWalk GO mature

microRNAs (3):
rno-miR-15b-5p rno-miR-1-3p rno-miR-16-5p

microRNA set: GO0040018 positive regulation of multicellular organism growth
